microRNA set: cardiac muscle cell proliferation (GO:0060038)
Species: Mus musculus
Database: miEAA, GO Annotations indirect mature

microRNAs (97):
mmu-miR-466a-3p mmu-miR-330-5p mmu-miR-466m-5p mmu-miR-155-5p mmu-miR-324-3p mmu-miR-760-5p mmu-miR-136-5p mmu-miR-1199-5p mmu-miR-680 mmu-miR-1894-5p mmu-miR-30a-5p mmu-miR-125b-1-3p mmu-miR-541-5p mmu-miR-338-3p mmu-miR-15a-5p mmu-miR-301b-3p mmu-miR-185-5p mmu-miR-2136 mmu-miR-203-5p mmu-miR-362-5p mmu-miR-370-3p mmu-miR-466d-3p mmu-miR-335-3p mmu-miR-23a-3p mmu-miR-223-3p
mmu-miR-690 mmu-miR-211-5p mmu-miR-668-3p mmu-miR-200a-3p mmu-miR-146b-5p mmu-miR-145a-5p mmu-miR-758-3p mmu-miR-146a-5p mmu-miR-33-5p mmu-let-7b-5p mmu-miR-34b-3p mmu-miR-466l-3p mmu-miR-466i-5p mmu-miR-3095-3p mmu-miR-467f mmu-miR-466n-3p mmu-miR-141-3p mmu-miR-17-5p mmu-miR-495-3p mmu-miR-338-5p mmu-miR-34a-3p mmu-miR-677-5p mmu-miR-466d-5p mmu-miR-204-5p mmu-miR-1192
mmu-miR-21a-5p mmu-miR-181a-5p mmu-miR-188-5p mmu-miR-466j mmu-miR-743a-3p mmu-miR-7b-5p mmu-miR-26a-5p mmu-miR-31-5p mmu-miR-34c-5p mmu-miR-378a-3p mmu-miR-149-5p mmu-miR-3473c mmu-miR-466h-5p mmu-miR-139-5p mmu-miR-23b-3p mmu-miR-494-3p mmu-miR-466l-5p mmu-miR-30e-5p mmu-miR-34a-5p mmu-miR-674-5p mmu-miR-9-5p mmu-miR-380-3p mmu-miR-3971 mmu-miR-467g mmu-miR-297b-3p
mmu-miR-146a-3p mmu-miR-3069-3p mmu-miR-669m-5p mmu-miR-466k mmu-miR-340-5p mmu-miR-3473d mmu-miR-466e-3p mmu-miR-1264-3p mmu-miR-434-3p mmu-miR-743b-3p mmu-miR-199a-5p mmu-miR-694 mmu-miR-199a-3p mmu-miR-124-3p mmu-miR-1a-3p mmu-miR-30c-5p mmu-miR-24-3p mmu-miR-3065-5p mmu-miR-326-3p mmu-miR-16-5p mmu-miR-34b-5p mmu-miR-669m-3p
